Phenotype: auditory sensory neuron
Species: Drosophila melanogaster
Database: FlyBase phenotype annotations (phenotypic class, or the anatomical structure affected)
Description: Any neuron that is capable of some detection of mechanical stimulus that is part of sensory perception of sound.
Identifier: FBbt:00007684
Parent terms: is a mechanosensory neuron; is a auditory system neuron

Genes whose perturbation gives this phenotype (2):
- DZIP1 (DZIP1): DZIP1<ΔC> (adult stage) PMID:33370260
- Cep290 (Centrosomal protein 290kDa): Cep290<1> (adult stage) PMID:33370260; Cep290<ΔC> (adult stage) PMID:33370260
